microRNA set: GCCAUCG
Species: Gallus gallus
Database: miEAA, miRBase Seed family mature

microRNAs (1):
- gga-miR-12221-2-3p
